Organism: Homo sapiens
Source: Harmonizome dataset Kinase Library Tyrosine Kinome Atlas
Set type: kinase
Association: substrate-kinase associations from high-thorughput and low-thoroughput phosphoproteomics data
Measurement: protein expression by mass spectrometry

Genes (100):
CEP89, LILRB1, SRCIN1, OPHN1, RFTN1, PREB, ZCCHC3, GTF2E1, CHD2, JUN, ARHGEF15, N4BP3, RPL36AL, MCC, LILRB2, LOC102725035, BRIX1, CLEC12B, NR1D1, TRAF3IP2, TPX2, MAP3K3, DHX30, SIN3A, GIMAP4,
RRN3, NUMA1, FCMR, STX17, SLC6A8, MILR1, SLC39A3, PPBP, MPZL1, AP1AR, HCFC2, DAB1, KAT2B, UBASH3A, EXPH5, SVBP, SMG8, DOK2, CHCHD2, BTLA, DAPP1, PBX2, PRPSAP2, SH2D3C, TBL1XR1,
DGKK, TULP4, PARD6B, BYSL, SRSF9, KLC3, DOK4, FES, SLCO3A1, ALKBH3, PILRA, HNRNPA0, FHIT, PLPP2, DDIAS, AHSA1, CCT8, DOK3, FCRL6, RRM1, HDAC5, CD300LB, CRMP1, LRPPRC, PPP1R11,
SIPA1L1, LETM1, KATNB1, LATS2, NCKAP5, CSNK2A2, DNAJC2, LAIR1, TIMP2, ORAI1, ZNF512, MAPK6, RALGPS2, NDUFB5, NFYA, HDAC6, MLEC, PRPS1, VASP, MEMO1, NCAPG, EPHA7, RFC5, GSR, RPS16

Gene set: ARG
